Organism: Caenorhabditis elegans
Source: WormBase anatomy annotations

Genes expressed here (7):
- ten-1 (EGF-like domain-containing protein;Teneurin-1;Tox-GHH domain-containing protein): WBPaper00025239
- F21D5.9 (C2H2-type domain-containing protein): WBPaper00040986 | enriched, WBPaper00061340
- egl-18 (Putative transcription factor egl-18): WBPaper00004833
- hcp-3 (Histone H3-like centromeric protein hcp-3): uncertain, WBPaper00005281
- myrf-2 (Myelin regulatory factor homolog 2, N-terminal): WBPaper00040986
- cep-1 (Transcription factor cep-1): WBPaper00040986
- elt-6 (Transcription factor elt-6): WBPaper00004833

Genes expressed here: enriched, WBPaper00061340 (299):
aak-1, aatf-1, acr-14, algn-13, ani-1, apx-1, ard-1, art-1, asd-1, attf-4, bra-1, C02F5.10, C03B1.7, C05E11.6, C07D10.5, C07E3.10, C08F1.10, C09F9.1, C16B8.4, C17G1.5, C18D4.6, C24H12.1, C30H6.9, C31H5.4, C31H5.7,
C34D10.1, C36B1.14, C47D12.4, C53D5.5, C56A3.4, cab-1, cash-1, ccm-2, cdc-5L, cdh-12, ceh-38, ceh-51, ceh-6, ceh-99, ces-2, cgp-1, chaf-1, che-12, cif-1, clec-266, clec-90, cnd-1, col-118, csa-1, csn-1,
ctsa-1.1, cutl-16, cutl-9, cyp-31A2, daf-1, dgn-1, dhhc-10, dhhc-8, dhps-1, die-1, dog-1, dph-1, E01G4.5, E04F6.9, ebax-1, ekl-4, ekl-6, elpc-4, enu-3.3, F07G6.8, F10E9.11, F11C3.1, F14E5.8, F14H12.3, F15D3.9,
F15D4.5, F22B8.7, F22D6.8, F23B12.4, F25B3.5, F26F12.3, F26F4.5, F28H1.1, F32H2.10, F36H5.13, F36H5.4, F37C4.6, F38A1.8, F38A5.2, F40D4.17, F40F9.3, F40G9.14, F40G9.15, F40G9.5, F40G9.6, F41C3.7, F41C6.6, F42G4.2, F43C11.10, F43C11.6,
F45G2.8, F49C5.10, F49E11.2, F52B5.7, F52C6.13, F53A2.3, F53F8.3, F54C8.7, F56G4.6, F56H9.2, F58H1.7, fbxa-153, fbxa-154, fbxa-218, fbxa-83, fbxb-13, fbxb-15, fbxb-37, fbxb-56, fbxb-62, fbxb-66, fbxb-72, fbxb-75, fbxb-78, fbxb-91,
fbxl-2, fkb-6, flh-3, fmo-2, fnci-1, fog-2, fubl-2, gad-1, gadr-3, gale-1, gcc-1, gdh-1, gex-2, gldi-4, golg-4, gsk-3, gsox-1, H01M10.1, H03G16.5, H37A05.4, hal-2, hcf-1, hda-1, hda-2, her-1,
hex-3, hil-2, his-3, his-30, his-67, his-68, hlh-2, hrg-11.4, hrpa-1, ifbp-1, igcm-3, ilys-4, K02B7.3, K07A1.15, K09C8.2, kel-20, lbp-3, let-504, lin-12, lin-5, lin-7, lron-11, M03C11.3, mafr-1, mif-2,
mlst-8, mnk-1, msp-76, mus-81, nfyb-1, nhr-11, nhr-16, nlp-68, ostf-4, pdhk-2, pei-2, pgp-4, phf-10, picc-1, pid-5, piki-1, pinn-4, plag-15, plx-2, polh-1, polk-1, pph-6, ptp-3, pzls-1, R04E5.9,
R04F11.3, R05D7.7, R07E5.11, R11E3.2, R11G1.7, R13A1.10, R144.11, rars-1, ref-2, ret-1, rhi-1, rib-2, rin-1, rpb-4, rsa-1, scbp-2, sdz-10, sdz-21, sec-6, sec-61.A, secs-1, skr-18, skr-21, smf-1, smrc-1,
spe-45, srh-16, srlf-24, sto-1, sup-26, sws-1, swsn-3, swsn-6, T02E1.8, T04H1.5, T05A7.3, T05H10.8, T20F5.6, T22C8.4, T28B8.1, taf-8, tag-196, tam-1, tli-1, tra-4, tre-2, trr-1, try-5, tsp-12, tsp-21,
tut-2, txt-4, uev-3, unc-37, unc-6, unc-61, unc-84, ung-1, usip-1, vps-16, vrk-1, W05B10.4, wshc-5, Y105E8A.14, Y106G6H.16, Y111B2A.12, Y17G9B.5, Y32F6A.4, Y37A1A.3, Y37B11A.3, Y37E11B.7, Y37E3.30, Y43E12A.3, Y43F8B.7, Y43H11AL.1,
Y45G5AM.7, Y50D7A.10, Y50D7A.8, Y50E8A.5, Y54F10BM.9, Y54G11A.2, Y59A8B.24, Y69A2AR.32, Y71A12B.12, Y71F9AL.7, Y7A5A.6, Y92H12BM.1, Y92H12BR.3, ZC308.4, ZC449.1, zfp-2, zipt-15, ZK1058.3, ZK354.3, ZK524.4, ZK632.10, ZK795.3, ZK809.9, ZK930.4

Structure: ABplpppaaa
embryonic cell
Identifier: WBbt:0006025
Parent terms: is a embryonic cell
